Organism: Rattus norvegicus
Source: Rat Genome Database disease ontology annotations
Evidence codes: IDA direct assay; IEP expression pattern; IMP mutant phenotype; ISO sequence orthology

Genes annotated directly (41):
- Adipoq (adiponectin, C1Q and collagen domain containing): IEP PMID:16689928 | treatment, IDA PMID:22633972; ISO PMID:17466298
- Aoc3 (amine oxidase, copper containing 3): IMP PMID:18436961
- Bmp4 (bone morphogenetic protein 4): ISO PMID:21411747; ISO PMID:22392094
- C5 (complement C5): ISO PMID:16849499
- Ccl2 (C-C motif chemokine ligand 2): treatment, ISO PMID:17389519
- Ccr2 (C-C motif chemokine receptor 2): ISO PMID:22205983
- Ccr3 (C-C motif chemokine receptor 3): ISO PMID:19525930
- Cfb (complement factor B): ISO PMID:16849499
- Cfh (complement factor H): ISO PMID:22536038; ISO PMID:22678500 | treatment, ISO PMID:23258212
- Dll4 (delta like canonical Notch ligand 4): treatment, IEP PMID:21063852
- F7 (coagulation factor VII): ISO PMID:19357351 | treatment, ISO PMID:19357351
- Fgf2 (fibroblast growth factor 2): treatment, IEP PMID:10359334
- Flt1 (Fms related receptor tyrosine kinase 1): treatment, IMP PMID:23804076; ISO PMID:10849558; ISO PMID:23977149
- Gli1 (GLI family zinc finger 1): treatment, IEP PMID:21063852
- Hgf (hepatocyte growth factor): IEP PMID:19013152
- Hif1a (hypoxia inducible factor 1 subunit alpha): treatment, IEP PMID:21063852
- Htra1 (HtrA serine peptidase 1): ISO PMID:18682806; ISO PMID:21844367
- Icam1 (intercellular adhesion molecule 1): IEP PMID:20497436
- Igf1r (insulin-like growth factor 1 receptor): treatment, ISO PMID:19032681
- Ikbkb (inhibitor of nuclear factor kappa B kinase subunit beta): treatment, ISO PMID:24489934
- Il10 (interleukin 10): ISO PMID:16903779 | treatment, ISO PMID:22802947
- Il2 (interleukin 2): treatment, ISO PMID:19262441
- Itgav (integrin subunit alpha V): IMP PMID:15287373
- Jam3 (junctional adhesion molecule 3): treatment, ISO PMID:22323465
- Kdr (kinase insert domain receptor): ISO PMID:22997228 | treatment, IDA PMID:15249365; IMP PMID:12937991; ISO PMID:18436847; 1 more
- Lep (leptin): IEP PMID:25380250
- Loxl1 (lysyl oxidase-like 1): ISO PMID:18296663
- Mmp13 (matrix metallopeptidase 13): ISO PMID:20700625
- Mmp2 (matrix metallopeptidase 2): treatment, IDA PMID:25314292; ISO PMID:21666238
- Mmp9 (matrix metallopeptidase 9): ISO PMID:12368198; ISO PMID:17304258 | treatment, IDA PMID:25314292
- Nrl (neural retina leucine zipper): ISO from ClinVar PMID:25741868
- Ptch1 (patched 1): IEP PMID:21063852
- RT1-CE13 (RT1 class I, locus CE13): susceptibility, ISO PMID:19728932
- Serpinf1 (serpin family F member 1): IEP PMID:15312607; ISO PMID:16490490 | treatment, ISO PMID:11424092; ISO PMID:12037010; ISO PMID:19778186; 1 more
- Sod1 (superoxide dismutase 1): ISO PMID:16844785
- Stat3 (signal transducer and activator of transcription 3): treatment, ISO PMID:17525280; ISO PMID:23094067
- Tlr2 (toll-like receptor 2): ISO PMID:20393111
- Tymp (thymidine phosphorylase): IEP PMID:12556409
- Tyr (tyrosinase): ISO from ClinVar PMID:11295837
- Vegfa (vascular endothelial growth factor A): IEP PMID:19013152; ISO from CTD PMID:16680105; ISO PMID:16723717 | treatment, ISO PMID:20237252
- Vegfb (vascular endothelial growth factor B): ISO PMID:19369214

Shown not to apply (1):
- Htra1 : no association, ISO PMID:19680273

Further genes annotated to more specific terms (5):
- C2 (complement C2)
- Crp (C-reactive protein)
- Eln (elastin)
- Serpine1 (serpin family E member 1)
- Smo (smoothened, frizzled class receptor)

Disease: Choroidal Neovascularization
A pathological process consisting of the formation of new blood vessels in the CHOROID.
Identifier: DOID:9001044
Synonyms: Choroidal Neovascularizations; Choroid Neovascularization; Choroid Neovascularizations
Parent terms: is a choroid disease; is a Ocular Neovascularization; is a Neovascularization, Pathologic
Child terms with annotated genes: Choroidal Neovascularization, Experimental (3); Polypoidal Choroidal Vasculopathy (9)
